Organism: Mus musculus
Source: miEAA, GO Annotations indirect mature

microRNAs (32):
mmu-miR-125b-5p, mmu-miR-134-5p, mmu-miR-138-5p, mmu-miR-146b-5p, mmu-miR-15a-5p, mmu-miR-195a-5p, mmu-miR-199a-5p, mmu-miR-199b-3p, mmu-miR-200a-3p, mmu-miR-204-5p, mmu-miR-217-5p, mmu-miR-22-3p, mmu-miR-29b-3p, mmu-miR-30a-5p, mmu-miR-30c-5p, mmu-miR-30e-5p, mmu-miR-340-5p, mmu-miR-34a-5p, mmu-miR-362-5p, mmu-miR-425-5p, mmu-miR-466d-5p, mmu-miR-466h-5p, mmu-miR-466i-5p, mmu-miR-466j, mmu-miR-466k,
mmu-miR-466l-5p, mmu-miR-466m-5p, mmu-miR-466n-5p, mmu-miR-541-5p, mmu-miR-669m-5p, mmu-miR-7b-5p, mmu-miR-9-5p

microRNA set: negative regulation of DNA damage response, signal transduction by p53 class mediator (GO:0043518)
